Organism: Homo sapiens
Source: ChEA3 tissue library, lymphatic
Content: genes co-expressed with the factor in samples of this tissue

Co-expressed genes (300):
ATN1 TCEAL9 ZFPM2 TRIP10 SHB PCGF2 CRIP2 FKBP7 RHOJ CAST LIMA1 TCF7L1 SNCG SDCBP PAM ZFYVE21 RADIL ECSCR GEM CYBRD1 OSMR EPHA2 DYNC1I1 TRIP6 COPS2
ROBO3 FAM13C FUBP3 GGT5 TGFB1I1 TGFBR2 CTHRC1 LGI4 CHRDL1 COX7A1 HOXD8 TMEM255B SGIP1 PTPN12 PACSIN3 CCN1 EHD2 TMEM43 SOX7 JAM3 CACHD1 ITGA10 ITSN1 PDZRN3 ME3
HS3ST2 CLU CIDEA FAM149A FGF16 CTNNAL1 ARPIN PLEKHA4 TRDN IFT54 RPGR RAB2A FHL1 FAM229B EBF3 SOX13 THRA ZBTB47 MEIS3 PKIG VIT CD9 P3H3 CTSF MFAP2
VAT1 FOSL1 MKX HFM1 FGFR1 FBLIM1 RCAN2 NUMBL SPOCK1 FBXL7 TM9SF3 LXN RBFOX2 PMP22 MSANTD3-TMEFF1 PHLDB2 CD276 MYOZ1 IQCJ-SCHIP1 ASPH RAB23 FOXC2 RNF19B MMP14 ZNF423
RNF112 SEC24D KCNQ4 RARRES2 NGF PTPRA PALM TNNT3 CPNE2 ADM ZDHHC1 NUPR1 ABI3BP ARHGEF15 CAP2 ADAMTSL1 DNAJB5 DZIP1 MFGE8 DNAAF9 CD81 TDRD10 SYNPO ALKAL2 RNF130
WWTR1 PHLDB1 PRKAG2 MAP7D1 PDLIM4 SMAGP FEZ2 FBLN1 CD34 DBNDD2 PRRG1 PARVA SLN ARMCX1 NEK11 NMB IRX6 EBF2 EBF4 FGF7 ZNF833P TMEM132C TDRD7 CORO2B SYN1
PALMD BOC TBX15 KIF17 ABCA8 PPP2CB NACAD RAP1A PLCD3 WLS FABP4 KIF7 TIMP2 CAV2 ST3GAL4 DOCK6 TBX18 CYP4B1 PTTG1IP HMGN5 FAXDC2 ARHGEF10 SERPINF1 RAB3IL1 PLXNB3
DLC1 PDLIM1 VAMP3 CTIF PEA15 MSRB3 SEPTIN5 RNF122 AOC3 TM4SF1 RRBP1 MITF GSTM5 TCFL5 THSD4 HEPH ANKS1A CALD1 ARHGAP23 SCHIP1 FERMT2 LAPTM4A MTUS1 EML1 ADAM33
TCEAL4 PFN4 S100A6 IPO5 CCDC92 ENOX1 MYC KLHL13 FAIM2 ERG C7 FGF1 MARVELD1 PDLIM7 C1orf54 UBE2M EPAS1 BAG3 PCDHGC3 RGS11 GPRC5B XPNPEP2 DBN1 CABYR RPS16
SESTD1 PALM2AKAP2 DNAAF11 EVC2 MANBAL WASF1 SULF2 SCML1 TMEM59 PROCR LOX TNFRSF6B RP11-343C2.11 RAC1 TWSG1 TMEM51 LA16C-60H5.7 GSTT2 ABL1 PDGFC SLC4A3 RAB34 GPR4 OLFML3 SEMA6B
SEPTIN10 ASAP2 BMPR2 TPBG AC009336.19 SCARA3 BMP4 RPL28 DCLK1 SH3D19 LHFPL6 CPQ EMP1 DEFB124 TH SPATA18 CYTH3 C8orf58 RP11-146E13.5 GOLGA5 LIX1L INMT-MINDY4 SH3PXD2B FRMPD4 EXT2
CFAP46 CYB5R3 RASGEF1C TRIB1 FXR2 ELN CIMAP1D SORBS3 TUBB6 CAVIN3 METTL9 SCNN1B NTM GLYATL2 PDE1A RP11-578F21.6 RP11-730G20.2 OCRL CCDC47 COLEC12 PRKAA2 RAMP2 DPYSL3 HTRA1 NFIX

Transcription factor: YBX3 (Y-box binding protein 3)
